# LUAR

Organism: Caenorhabditis elegans
Source: WormBase anatomy annotations

Interneuron, short process in posterior ventral cord

Genes expressed here (21):
- cfi-1 (AT-rich interactive domain-containing protein cfi-1): WBPaper00005226
- daf-5 (Ski protein homolog): WBPaper00006425
- eat-4 (Major facilitator superfamily (MFS) profile domain-containing protein;putative vesicular glutamate transporter eat-4): WBPaper00003349; WBPaper00044482; WBPaper00060815
- egl-43 (Zinc finger protein egl-43): WBPaper00003422
- egl-5 (Homeobox protein egl-5): WBPaper00060123; WBPaper00062521
- flp-11 (SPLDEEDFAPESPLQ-amide): WBPaper00024197
- flp-20 (FMRF-Like Peptide): WBPaper00024197; WBPaper00055102; WBPaper00060815
- flp-26 (GGAGEPLAFSPDMLSLRF-amide): WBPaper00060815
- glr-5 (GLutamate Receptor family (AMPA)): WBPaper00004567
- gpa-10 (Guanine nucleotide-binding protein alpha-10 subunit): WBPaper00003465
- gpla-1 (Bursicon): WBPaper00035174
- itr-1 (Inositol 1,4,5-trisphosphate receptor itr-1): WBPaper00003693
- lin-41 (Protein lin-41): WBPaper00061922
- nlp-13 (Neuropeptide-Like Protein): WBPaper00004975
- ocr-2 (Ion transport domain-containing protein): WBPaper00060815
- pdf-1 (Pigment dispersing factor homolog pdf-1): WBPaper00041718; WBPaper00060815
- seb-3 (G_PROTEIN_RECEP_F2_4 domain-containing protein): WBPaper00049735
- ser-2 (G-protein coupled receptors family 1 profile domain-containing protein;Tyramine receptor Ser-2): WBPaper00006180
- sgk-1 (Serine/threonine-protein kinase sgk-1): WBPaper00013413
- srab-12 (Serpentine Receptor, class AB (class A-like)): WBPaper00024667
- zag-1 (Zinc finger E-box-binding homeobox protein zag-1): WBPaper00055360; WBPaper00060123

Genes expressed here: WBPaper00034741 (4):
inx-11, inx-13, inx-7, unc-9

Genes expressed here: WBPaper00060123 (15):
ceh-100 ceh-21 ceh-30 ceh-38 ceh-39 ceh-41 ceh-44 ceh-48 ceh-58 ceh-74 ceh-82 ceh-88 ceh-89 nsy-7 zfh-2

Identifier: WBbt:0004491
Parent terms: is a lumbar right ganglion neuron; is a LUA
